Organism: Homo sapiens
Source: Harmonizome dataset HMDB Metabolites of Enzymes
Set type: metabolite
Association: protein-metabolite associations by manual literature curation
Measurement: association by literature curation

Genes (34):
LIPE PNLIPRP1 PNLIP APOA5 MOGAT3 LIPA DGAT2 CPT1A MGLL CEL APOB CES1 CD36 CPT1B MTTP LIPG LIPF APOA1 PNPLA4 APOA4 MOGAT1 PNPLA3 PNLIPRP2 LIPC CPT2
APOE PLB1 MOGAT2 P4HB LPL APOC3 SLC27A1 DGAT1 CETP

Gene set: TG(18:2(9Z,12Z)/22:2(13Z,16Z)/20:4(5Z,8Z,11Z,14Z))
Link: http://www.hmdb.ca/metabolites/HMDB52700
